MP_EPIDERMIS_STRATUM_SPINOSUM_HYPERPLASIA
Mus musculus, MSigDB 2026.2.Mm, Mammalian Phenotype Ontology

increase in the number of normal cells in normal arrangement in the epidermis stratum spinosum, typically resulting in increased size

Exact source: MP:0009611

Members (44):
Abhd5 Ahr B4galt1 Card14 Cdsn Ctsl Dsg4 Dsp Ercc2 Ercc3 Fgfr2 Flg Gsdma3 Hr Il22 Il36rn Itgb2 Krt1 Krt10 Krt2 Krt9 Lamc2 Lbr Mpzl3 Mta2
Nfkbia Nfkbiz Pkp3 Pnpla1 Pstpip2 Relb Scd1 Sharpin Snap29 Spink5 St14 Stat6 Svep1 Tmem79 Trp63 Ttc7 Tuft1 Uros Xpa
